Gene set: Sosuga virus V protein
Species: Homo sapiens
Database: Enrichr library Virus-Host PPI P-HIPSTer 2020
Set type: human proteins that interact, or are predicted to interact, with a virus or viral protein
Resource: http://phipster.org/

Genes (19):
- ATM (ATM serine/threonine kinase)
- BRCA1 (BRCA1 DNA repair associated)
- CD8A (CD8 subunit alpha)
- CDK2 (cyclin dependent kinase 2)
- CSNK2A1 (casein kinase 2 alpha 1)
- EGFR (epidermal growth factor receptor)
- FN1 (fibronectin 1)
- GRB2 (growth factor receptor bound protein 2)
- SFN (stratifin)
- SRC (SRC proto-oncogene, non-receptor tyrosine kinase)
- STAT1 (signal transducer and activator of transcription 1)
- STAT3 (signal transducer and activator of transcription 3)
- UBC (ubiquitin C)
- YWHAB (tyrosine 3-monooxygenase/tryptophan 5-monooxygenase activation protein beta)
- YWHAE (tyrosine 3-monooxygenase/tryptophan 5-monooxygenase activation protein epsilon)
- YWHAG (tyrosine 3-monooxygenase/tryptophan 5-monooxygenase activation protein gamma)
- YWHAH (tyrosine 3-monooxygenase/tryptophan 5-monooxygenase activation protein eta)
- YWHAQ (tyrosine 3-monooxygenase/tryptophan 5-monooxygenase activation protein theta)
- YWHAZ (tyrosine 3-monooxygenase/tryptophan 5-monooxygenase activation protein zeta)
